Spondylolisthesis
Homo sapiens, DisGeNET, all sources

UMLS: C0038016
Class: Disease or Syndrome

Score 0.1 to 0.3 (11):
- BMP2 (bone morphogenetic protein 2)
- AGA (aspartylglucosaminidase)
- RUNX2 (RUNX family transcription factor 2)
- CTSK (cathepsin K)
- FBN1 (fibrillin 1)
- IDUA (alpha-L-iduronidase)
- SMAD3 (SMAD family member 3)
- MAN2B1 (mannosidase alpha class 2B member 1)
- TGFBR2 (transforming growth factor beta receptor 2)
- PABPN1 (poly(A) binding protein nuclear 1)
- ZNF469 (zinc finger protein 469)

Score below 0.1, mostly text-mined (17):
- AMH (anti-Mullerian hormone)
- PLF (Pulmonary function)
- DCT (dopachrome tautomerase)
- FTH1 (ferritin heavy chain 1)
- LIF (LIF interleukin 6 family cytokine)
- MMP3 (matrix metallopeptidase 3)
- RANBP2 (RAN binding protein 2)
- ROM1 (retinal outer segment membrane protein 1)
- SMS (spermine synthase)
- TRP-AGG2-6 (tRNA-Pro (anticodon AGG) 2-6)
- TRP-TGG3-1 (tRNA-Pro (anticodon TGG) 3-1)
- TRPC3 (transient receptor potential cation channel subfamily C member 3)
- GDF5 (growth differentiation factor 5)
- PLA2G15 (phospholipase A2 group XV)
- ACSS2 (acyl-CoA synthetase short chain family member 2)
- ACCS (1-aminocyclopropane-1-carboxylate synthase homolog (inactive))
- RSS
